Organism: Caenorhabditis elegans
Source: Gene Ontology annotations
Aspect: biological process
Evidence codes: IBA biological aspect of ancestor

Genes annotated directly (1):
- pps-1 (Sulfate adenylyltransferase): involved in, IBA

GO term: 3'-phosphoadenosine 5'-phosphosulfate biosynthetic process
The chemical reactions and pathways resulting in the formation of 3'-phosphoadenosine 5'-phosphosulfate, a naturally occurring mixed anhydride. It is an intermediate in the formation of a variety of sulfo compounds in biological systems.
Identifier: GO:0050428
Synonyms: 3'-phosphoadenosine 5'-phosphosulfate anabolism; 3'-phosphoadenosine 5'-phosphosulfate biosynthesis; 3'-phosphoadenosine 5'-phosphosulfate formation; 3'-phosphoadenosine 5'-phosphosulfate synthesis; 3'-phosphoadenosine 5'-phosphosulphate biosynthesis; 3'-phosphoadenosine 5'-phosphosulphate biosynthetic process
Parent terms: is a purine ribonucleotide biosynthetic process; is a purine ribonucleoside bisphosphate biosynthetic process; is a sulfur compound biosynthetic process; is a 3'-phosphoadenosine 5'-phosphosulfate metabolic process
